Cell type: Enterocytes, Large intestine
Species: Mus musculus
Database: singleCellBase
Papers: Single-cell transcriptomics of 20 Mouse organs creates a Tabula Muris
Tissue: Large intestine

Markers, PMID 30283141 (2):
Krt20, Slc26a3
